Organism: Nakaseomyces glabratus CBS 138
Source: Gene Ontology annotations
Aspect: biological process
Evidence codes: IEA electronic annotation

Genes annotated directly (1):
- HOM6 (homoserine dehydrogenase): acts upstream of or within, IEA

Further genes annotated to more specific terms (15):
BAT2 CAGL0B03993g CAGL0F06875g CAGL0J08316g CAGL0K03465g CAGL0K07788g CAGL0K10978g CBF1 LYS12 LYS21 LYS9 MET12 MET6 STR3 TRX2

GO term: aspartate family amino acid biosynthetic process
The chemical reactions and pathways resulting in the formation of L-aspartate or any of the amino acids synthesised from it (L-asparagine, L-lysine, L-methionine, L-threonine and L-isoleucine).
Identifier: GO:0009067
Synonyms: aspartate family amino acid anabolism; aspartate family amino acid biosynthesis; aspartate family amino acid formation; aspartate family amino acid synthesis
Parent terms: is a amino acid biosynthetic process; is a proteinogenic amino acid biosynthetic process
Child terms with annotated genes: L-lysine biosynthetic process (6); L-methionine biosynthetic process (6); L-isoleucine biosynthetic process (3)
